# DNDI1417309

Organism: Homo sapiens
Source: DGIdb

Targets (10):
- GMNN (geminin DNA replication inhibitor): DTC
- ALOX15 (arachidonate 15-lipoxygenase): DTC
- FEN1 (flap structure-specific endonuclease 1): DTC
- ALDH1A1 (aldehyde dehydrogenase 1 family member A1): DTC
- THRB (thyroid hormone receptor beta): DTC
- EHMT2 (euchromatic histone lysine methyltransferase 2): DTC
- CBFB (core-binding factor subunit beta): DTC
- RUNX1 (RUNX family transcription factor 1): DTC
- KDM4E (lysine demethylase 4E): DTC
- HSD17B10 (hydroxysteroid 17-beta dehydrogenase 10): DTC
